Relations of Homo sapiens LINC02872 in curated interaction databases, through Pathway Commons

LINC02872 interacts with DBT (BioGRID) [PMID 33961781]; DHPS (BioGRID) [PMID 33961781]; FBXW5 (BioGRID) [PMID 33961781]; GLDC (BioGRID) [PMID 33961781]; HSPA14 (BioGRID) [PMID 33961781]; MAPK14 (BioGRID) [PMID 33961781]; MAPK9 (BioGRID) [PMID 33961781]; NMT2 (BioGRID) [PMID 33961781]; NUDT8 (BioGRID) [PMID 33961781]; PDSS1 (BioGRID) [PMID 33961781]; PDSS2 (BioGRID) [PMID 33961781]; PMPCB (BioGRID) [PMID 33961781]; PPP2CA (BioGRID) [PMID 33961781]; PREPL (BioGRID) [PMID 33961781].